acetyldigitoxin
Homo sapiens, DrugCentral

Targets (8):
- ATP1B3 (ATPase Na+/K+ transporting subunit beta 3): inhibitor; mechanism of action; transporter
- ATP1A1 (ATPase Na+/K+ transporting subunit alpha 1): inhibitor; mechanism of action; transporter
- ATP1A3 (ATPase Na+/K+ transporting subunit alpha 3): inhibitor; mechanism of action; transporter
- ATP1B1 (ATPase Na+/K+ transporting subunit beta 1): inhibitor; mechanism of action; transporter
- ATP1A2 (ATPase Na+/K+ transporting subunit alpha 2): inhibitor; mechanism of action; transporter
- FXYD2 (FXYD domain containing ion transport regulator 2): inhibitor; mechanism of action; transporter
- ATP1B2 (ATPase Na+/K+ transporting subunit beta 2): inhibitor; mechanism of action; transporter
- ATP1A4 (ATPase Na+/K+ transporting subunit alpha 4): inhibitor; mechanism of action; transporter
